Glycogen Storage Disease
Homo sapiens, Enrichr library DisGeNET

Set type: genes associated with a disease
Resource: https://www.disgenet.org

Genes (30):
- AGL (amylo-alpha-1,6-glucosidase and 4-alpha-glucanotransferase)
- APRT (adenine phosphoribosyltransferase)
- BTD (biotinidase)
- CXCL2 (C-X-C motif chemokine ligand 2)
- CXCL8 (C-X-C motif chemokine ligand 8)
- G6PC1 (glucose-6-phosphatase catalytic subunit 1)
- G6PC2 (glucose-6-phosphatase catalytic subunit 2)
- G6PC3 (glucose-6-phosphatase catalytic subunit 3)
- GAA (alpha glucosidase)
- GBE1 (1,4-alpha-glucan branching enzyme 1)
- GYG1 (glycogenin 1)
- GYS2 (glycogen synthase 2)
- HNF4A (hepatocyte nuclear factor 4 alpha)
- LAMP2 (lysosome associated membrane protein 2)
- MFRP (membrane frizzled-related protein)
- MGAM (maltase-glucoamylase)
- PGAM2 (phosphoglycerate mutase 2)
- PGM1 (phosphoglucomutase 1)
- PHKA1 (phosphorylase kinase regulatory subunit alpha 1)
- PHKA2 (phosphorylase kinase regulatory subunit alpha 2)
- PHKB (phosphorylase kinase regulatory subunit beta)
- PHKG2 (phosphorylase kinase catalytic subunit gamma 2)
- PRKAG2 (protein kinase AMP-activated non-catalytic subunit gamma 2)
- PYGM (glycogen phosphorylase, muscle associated)
- SCARB1 (scavenger receptor class B member 1)
- SI (sucrase-isomaltase)
- SLC2A2 (solute carrier family 2 member 2)
- SLC37A4 (solute carrier family 37 member 4)
- SMUG1 (single-strand-selective monofunctional uracil-DNA glycosylase 1)
- VWF (von Willebrand factor)
